Transcription factor: NANOGNB (NANOG neighbor homeobox)
Species: Homo sapiens
Database: ChEA3 tissue library, other lower GI
Content: genes co-expressed with the factor in samples of this tissue

Co-expressed genes (300):
REXO1L1P, FOSL1P1, RP11-804M7.1, RPL10P14, EIF1P7, PRSS29P, CTC-518B2.8, CYCSP5, RP11-350D23.4, PYDC1, RP11-471G13.2, CTD-2313J17.3, MRPS15P1, ACTL7B, RP11-346J10.3, SNRPGP2, RP11-458F8.3, CROCCP1, DRAXIN, YTHDF2P1, RP5-837O21.2, RPL5P17, EIF4A2P3, RP11-624J6.2, DHX9P1,
LHFPL4, AC005262.4, UIMC1, RNF113B, SUN3, RP11-429P3.2, NOS2P3, LL0XNC01-221F2.2, AC002985.3, CCNG1P1, GNAQP1, RPL12P35, FRG1FP, PABIR3, KIN, BNIP3P28, BCRP7, RP11-613M10.8, KRT8P15, RP1-228P16.1, CTC-454I21.3, FGF22, ODAPH, RP4-569D19.5, PDE6B,
SEC14L3, PBOV1, FTLP14, MMP13, CAPN12, RPL5P34, RP11-358L22.2, MTND1P9, RPL5P4, ATAD3C, MPRIPP1, RCC2P6, CTB-167G5.6, WASH6P, RP11-401L13.4, GSTA9P, NPAP1P3, RP11-43P5.1, FCAR, ABCB5, SLCO1A2, TRNAU1AP, NGF, VPS26AP1, IFITM5,
MYT1L, ZNF620, DSG3, MGAT4EP, GRM6, AC083899.1, GP6, CCDC54, MAP4K2, CCDC149, RPL32P3, PRXL2C, GP5, AC069154.4, ASCL5, C5AR2, MEMO1, LIN28A, CHRNB4, GMEB1, AP3B2, LRRC27, ART3, RP11-14I17.1, SNX29P2,
P2RX5-TAX1BP3, CTD-3092A11.3, TRUB2, CCNB3P1, HSD17B3, RP11-385J1.3, DDX31, ANKRD20A8P, MAP4K1, ZIM3, RBFOX3, RP11-298I3.5, RP11-542C16.2, RPS20P22, DNM1P46, ARGFXP1, TCP10L, ROBO4, BICDL1, DHFR2, BRICD5, RP11-578F21.2, SP140L, MMACHC, CABYR,
BPI, IGHVII-23-1, PUS1, TMPRSS11BNL, RP11-496D1.2, LAIR1, UPF2, CNPY1, FOXRED1, RP11-567O18.1, AC074367.1, FBXW4, BNIPL, IFT38, AC069542.1, RPSAP51, CROCCP2, CTC-539A10.7, AC074019.2, STAG3L3, CTB-159G17.3, CWC25, RP4-583P15.14, CCDC142, ANKRD30BP2,
FANK1, OLA1P2, SNUPN, METAP2, ACTG1P9, HMGXB4, RP11-34P1.1, RP11-12A20.7, EFCAB5, OPA3, RP11-567M21.3, VENTX, AP006285.1, AP006285.2, M1AP, FBXO27, CXorf38, RPL39P5, NANS, RP11-192H23.4, NRDE2, MPO, CTD-2319I12.10, BICRA, RP11-365F18.3,
MTND4LP30, MAP1LC3C, RP11-346I3.2, CDK11A, NUCLEOLINP1, ERICH1, FBXL8, GNB5, SCN11A, RSPH9, LDLRAD2, BCAS4, RPS11P6, C3orf62, SLC6A16, PCNX2, TNFRSF17, AMER3, GTF2F1, RSPH10B2, ADM5, PDCD11, CTD-3105H18.14, IGDCC3, CHEK2,
AP4M1, PIERCE2, OPRPN, ZSCAN10, MTCO2P22, EIF4A1P13, PMS2P1, FAM43B, AC025335.1, U47924.6, PSPN, PIGL, RPL21P5, MAPK9, ZNF2, RP11-486A14.1, METTL2B, ODAD1, DYNC1I2, DGLUCY, NSRP1, LGALS7, MEIS3P1, RND1, FBXW10,
RP11-690G19.4, TREX1, TEN1-CDK3, AP1M1, SNRNP27, COLGALT2, CACNG8, WRAP53, ATP5MGL, TIMM50, NOXA1, ZNF724, NEUROD2, SFSWAP, RPL19P21, KLHL35, DALRD3, RPH3A, CCNDBP1, ARB2A, RP11-190A12.7, TCF25, TTYH1, OR1J1, RP11-345J4.5,
RTBDN, GFOD2, TMEM130, TUBGCP2, CR392000.1, ZNF556, ID1, STX1B, GGT3P, RABL2B, ETF1P2, LRRC2, CYP8B1, BTBD7P1, RSPH10B, FAM216A, C12orf43, PLEKHG7, PSG6, RP11-383F6.1, ACOT9, YTHDC1, ORAI2, EMX2, CASQ1,
MAP3K7CL, KB-1396H2.2, BORCS8, CASP14, ZNF716, RPL4P3, AGBL4, CCDC174, RP11-331F4.4, POLR1C, PLIN5, HINT3, VPS33A, RP11-162G10.1, RNPC3, PFDN6, PEAK3, ZNF382, TMEM216, HMGB1P5, PNKP, NIFKP4, RP11-111M22.2, RPL13AP3, SH2D3C
